Organism: Homo sapiens
Source: miEAA, GO Annotations indirect mature

microRNAs (399):
hsa-let-7a-5p, hsa-let-7b-5p, hsa-let-7c-5p, hsa-let-7d-5p, hsa-let-7e-5p, hsa-let-7f-5p, hsa-let-7g-5p, hsa-let-7i-5p, hsa-miR-1-3p, hsa-miR-106b-3p, hsa-miR-1184, hsa-miR-122-5p, hsa-miR-1224-5p, hsa-miR-1226-3p, hsa-miR-1227-3p, hsa-miR-1229-3p, hsa-miR-122b-5p, hsa-miR-1238-3p, hsa-miR-124-3p, hsa-miR-1257, hsa-miR-125a-5p, hsa-miR-125b-2-3p, hsa-miR-1264, hsa-miR-1273h-5p, hsa-miR-1276,
hsa-miR-1277-5p, hsa-miR-128-3p, hsa-miR-1285-3p, hsa-miR-129-1-3p, hsa-miR-129-2-3p, hsa-miR-1304-3p, hsa-miR-1305, hsa-miR-1307-3p, hsa-miR-130a-3p, hsa-miR-130b-3p, hsa-miR-130b-5p, hsa-miR-1343-5p, hsa-miR-136-5p, hsa-miR-141-5p, hsa-miR-142-3p, hsa-miR-143-5p, hsa-miR-144-3p, hsa-miR-145-5p, hsa-miR-1468-3p, hsa-miR-146a-5p, hsa-miR-148b-3p, hsa-miR-149-3p, hsa-miR-155-5p, hsa-miR-16-1-3p, hsa-miR-16-2-3p,
hsa-miR-1827, hsa-miR-186-5p, hsa-miR-188-5p, hsa-miR-18a-5p, hsa-miR-18b-5p, hsa-miR-1910-3p, hsa-miR-1910-5p, hsa-miR-1914-3p, hsa-miR-193b-3p, hsa-miR-195-3p, hsa-miR-196a-5p, hsa-miR-196b-5p, hsa-miR-197-3p, hsa-miR-19a-3p, hsa-miR-19b-3p, hsa-miR-200a-3p, hsa-miR-200b-3p, hsa-miR-203a-3p, hsa-miR-204-5p, hsa-miR-208a-3p, hsa-miR-208b-3p, hsa-miR-20b-3p, hsa-miR-21-5p, hsa-miR-211-5p, hsa-miR-2114-5p,
hsa-miR-2115-5p, hsa-miR-214-3p, hsa-miR-214-5p, hsa-miR-216a-3p, hsa-miR-216b-3p, hsa-miR-218-5p, hsa-miR-224-3p, hsa-miR-24-3p, hsa-miR-2467-3p, hsa-miR-2467-5p, hsa-miR-26b-5p, hsa-miR-27a-3p, hsa-miR-27b-3p, hsa-miR-301a-3p, hsa-miR-301b-3p, hsa-miR-302a-5p, hsa-miR-302c-5p, hsa-miR-3065-5p, hsa-miR-30a-5p, hsa-miR-30b-3p, hsa-miR-30c-1-3p, hsa-miR-30c-2-3p, hsa-miR-31-5p, hsa-miR-3120-3p, hsa-miR-3122,
hsa-miR-3124-3p, hsa-miR-3152-5p, hsa-miR-3155a, hsa-miR-3155b, hsa-miR-3160-3p, hsa-miR-3165, hsa-miR-3167, hsa-miR-3173-3p, hsa-miR-3184-5p, hsa-miR-3187-5p, hsa-miR-3188, hsa-miR-3192-5p, hsa-miR-3199, hsa-miR-320e, hsa-miR-331-5p, hsa-miR-335-3p, hsa-miR-335-5p, hsa-miR-340-3p, hsa-miR-34a-5p, hsa-miR-34b-3p, hsa-miR-34c-5p, hsa-miR-3529-3p, hsa-miR-3610, hsa-miR-3612, hsa-miR-3613-3p,
hsa-miR-3614-5p, hsa-miR-3615, hsa-miR-3617-5p, hsa-miR-3619-5p, hsa-miR-363-5p, hsa-miR-3666, hsa-miR-3667-3p, hsa-miR-3671, hsa-miR-3677-5p, hsa-miR-3679-3p, hsa-miR-3681-3p, hsa-miR-3689a-3p, hsa-miR-3689b-3p, hsa-miR-3689c, hsa-miR-377-5p, hsa-miR-383-3p, hsa-miR-383-5p, hsa-miR-3913-5p, hsa-miR-3927-3p, hsa-miR-3944-5p, hsa-miR-3975, hsa-miR-411-5p, hsa-miR-412-3p, hsa-miR-423-5p, hsa-miR-425-5p,
hsa-miR-4251, hsa-miR-4252, hsa-miR-4254, hsa-miR-4257, hsa-miR-4258, hsa-miR-4261, hsa-miR-4264, hsa-miR-4279, hsa-miR-4284, hsa-miR-4286, hsa-miR-429, hsa-miR-4292, hsa-miR-4293, hsa-miR-4294, hsa-miR-4295, hsa-miR-4300, hsa-miR-4304, hsa-miR-4308, hsa-miR-4311, hsa-miR-4324, hsa-miR-4329, hsa-miR-4330, hsa-miR-4424, hsa-miR-4434, hsa-miR-4436b-5p,
hsa-miR-4438, hsa-miR-4446-5p, hsa-miR-4451, hsa-miR-4455, hsa-miR-4457, hsa-miR-4458, hsa-miR-4473, hsa-miR-4476, hsa-miR-4487, hsa-miR-449a, hsa-miR-449b-5p, hsa-miR-4500, hsa-miR-450a-1-3p, hsa-miR-450b-3p, hsa-miR-4512, hsa-miR-4514, hsa-miR-4515, hsa-miR-4516, hsa-miR-4519, hsa-miR-451b, hsa-miR-4524a-3p, hsa-miR-4524b-3p, hsa-miR-4531, hsa-miR-4537, hsa-miR-454-3p,
hsa-miR-455-3p, hsa-miR-4638-5p, hsa-miR-4649-3p, hsa-miR-4652-5p, hsa-miR-4663, hsa-miR-4668-5p, hsa-miR-4671-3p, hsa-miR-4684-5p, hsa-miR-4690-5p, hsa-miR-4691-5p, hsa-miR-4692, hsa-miR-4694-3p, hsa-miR-4695-5p, hsa-miR-4696, hsa-miR-4704-5p, hsa-miR-4713-5p, hsa-miR-4715-3p, hsa-miR-4728-5p, hsa-miR-4735-3p, hsa-miR-4747-3p, hsa-miR-4753-3p, hsa-miR-4755-5p, hsa-miR-4757-5p, hsa-miR-4762-5p, hsa-miR-4766-5p,
hsa-miR-4768-3p, hsa-miR-4772-5p, hsa-miR-4774-3p, hsa-miR-4779, hsa-miR-4786-5p, hsa-miR-4797-3p, hsa-miR-484, hsa-miR-485-5p, hsa-miR-490-3p, hsa-miR-499a-5p, hsa-miR-5003-3p, hsa-miR-5006-3p, hsa-miR-505-5p, hsa-miR-5088-3p, hsa-miR-5089-5p, hsa-miR-5093, hsa-miR-513b-5p, hsa-miR-516a-3p, hsa-miR-516b-3p, hsa-miR-5188, hsa-miR-5189-5p, hsa-miR-5194, hsa-miR-522-3p, hsa-miR-539-5p, hsa-miR-541-3p,
hsa-miR-542-5p, hsa-miR-548a-3p, hsa-miR-548aj-5p, hsa-miR-548ar-3p, hsa-miR-548au-3p, hsa-miR-548aw, hsa-miR-548az-3p, hsa-miR-548az-5p, hsa-miR-548c-3p, hsa-miR-548e-3p, hsa-miR-548e-5p, hsa-miR-548f-3p, hsa-miR-548f-5p, hsa-miR-548g-5p, hsa-miR-548n, hsa-miR-548t-5p, hsa-miR-548x-5p, hsa-miR-549a-3p, hsa-miR-552-5p, hsa-miR-558, hsa-miR-5582-3p, hsa-miR-5582-5p, hsa-miR-5588-3p, hsa-miR-5591-5p, hsa-miR-5680,
hsa-miR-5703, hsa-miR-583, hsa-miR-587, hsa-miR-597-5p, hsa-miR-607, hsa-miR-6072, hsa-miR-6086, hsa-miR-609, hsa-miR-6090, hsa-miR-612, hsa-miR-626, hsa-miR-627-3p, hsa-miR-628-3p, hsa-miR-629-3p, hsa-miR-641, hsa-miR-6499-3p, hsa-miR-650, hsa-miR-6500-3p, hsa-miR-6502-3p, hsa-miR-6505-5p, hsa-miR-6507-3p, hsa-miR-6509-3p, hsa-miR-6509-5p, hsa-miR-6511a-3p, hsa-miR-6511a-5p,
hsa-miR-6511b-3p, hsa-miR-6513-5p, hsa-miR-6514-3p, hsa-miR-6516-5p, hsa-miR-654-5p, hsa-miR-670-3p, hsa-miR-6721-5p, hsa-miR-6726-5p, hsa-miR-6728-3p, hsa-miR-6728-5p, hsa-miR-6734-3p, hsa-miR-6734-5p, hsa-miR-6738-5p, hsa-miR-6741-3p, hsa-miR-6744-3p, hsa-miR-6745, hsa-miR-6749-3p, hsa-miR-6754-3p, hsa-miR-6757-3p, hsa-miR-6761-5p, hsa-miR-6771-3p, hsa-miR-6772-5p, hsa-miR-6776-5p, hsa-miR-6777-5p, hsa-miR-6779-5p,
hsa-miR-6780a-5p, hsa-miR-6784-3p, hsa-miR-6785-3p, hsa-miR-6785-5p, hsa-miR-6788-5p, hsa-miR-6791-5p, hsa-miR-6792-3p, hsa-miR-6799-5p, hsa-miR-6801-5p, hsa-miR-6802-3p, hsa-miR-6804-5p, hsa-miR-6808-5p, hsa-miR-6809-3p, hsa-miR-6811-3p, hsa-miR-6827-3p, hsa-miR-6827-5p, hsa-miR-6831-5p, hsa-miR-6832-3p, hsa-miR-6836-3p, hsa-miR-6847-3p, hsa-miR-6851-3p, hsa-miR-6860, hsa-miR-6862-3p, hsa-miR-6866-3p, hsa-miR-6868-5p,
hsa-miR-6873-5p, hsa-miR-6876-3p, hsa-miR-6876-5p, hsa-miR-6883-3p, hsa-miR-6883-5p, hsa-miR-6884-5p, hsa-miR-6886-3p, hsa-miR-6889-5p, hsa-miR-6891-3p, hsa-miR-6891-5p, hsa-miR-6893-5p, hsa-miR-7-5p, hsa-miR-7106-5p, hsa-miR-7151-3p, hsa-miR-7156-3p, hsa-miR-7160-5p, hsa-miR-7162-3p, hsa-miR-7162-5p, hsa-miR-759, hsa-miR-760, hsa-miR-761, hsa-miR-769-3p, hsa-miR-7844-5p, hsa-miR-7851-3p, hsa-miR-7977,
hsa-miR-8052, hsa-miR-8064, hsa-miR-8077, hsa-miR-873-5p, hsa-miR-875-3p, hsa-miR-876-5p, hsa-miR-877-3p, hsa-miR-885-5p, hsa-miR-887-5p, hsa-miR-889-3p, hsa-miR-891a-3p, hsa-miR-9-5p, hsa-miR-920, hsa-miR-92a-1-5p, hsa-miR-92a-3p, hsa-miR-93-3p, hsa-miR-93-5p, hsa-miR-939-5p, hsa-miR-940, hsa-miR-942-5p, hsa-miR-9500, hsa-miR-96-3p, hsa-miR-98-5p, hsa-miR-99a-5p

microRNA set: Arp2/3 complex binding (GO:0071933)
